microRNA set: carbohydrate metabolic process (GO:0005975)
Species: Mus musculus
Database: miEAA, GO Annotations indirect mature

microRNAs (66):
mmu-miR-713, mmu-miR-374b-5p, mmu-miR-466f-3p, mmu-miR-1188-5p, mmu-miR-139-5p, mmu-miR-344e-3p, mmu-miR-582-3p, mmu-miR-362-3p, mmu-miR-24-3p, mmu-miR-204-5p, mmu-miR-495-3p, mmu-miR-1983, mmu-miR-466n-5p, mmu-miR-26a-5p, mmu-miR-384-3p, mmu-miR-466m-5p, mmu-miR-412-3p, mmu-miR-466j, mmu-miR-103-3p, mmu-miR-466q, mmu-miR-3473c, mmu-miR-129-2-3p, mmu-miR-410-3p, mmu-miR-717, mmu-miR-298-5p,
mmu-miR-1192, mmu-miR-3108-5p, mmu-miR-5123, mmu-miR-669m-5p, mmu-miR-3106-5p, mmu-miR-466l-3p, mmu-miR-425-5p, mmu-miR-199b-3p, mmu-miR-546, mmu-miR-122-5p, mmu-miR-344d-3p, mmu-miR-1195, mmu-miR-3102-5p, mmu-miR-466i-5p, mmu-miR-709, mmu-miR-1194, mmu-miR-5119, mmu-miR-669n, mmu-miR-343, mmu-miR-493-3p, mmu-miR-666-3p, mmu-miR-3071-5p, mmu-miR-669b-5p, mmu-miR-466l-5p, mmu-miR-216a-5p,
mmu-miR-199a-3p, mmu-miR-211-5p, mmu-miR-876-5p, mmu-miR-1896, mmu-miR-466k, mmu-miR-323-5p, mmu-miR-329-3p, mmu-miR-466h-5p, mmu-miR-466d-5p, mmu-miR-129-1-3p, mmu-miR-592-5p, mmu-miR-216b-5p, mmu-miR-3089-5p, mmu-miR-590-3p, mmu-miR-3471, mmu-miR-127-3p
